Organism: Homo sapiens
Source: Harmonizome dataset HMDB Metabolites of Enzymes
Set type: metabolite
Association: protein-metabolite associations by manual literature curation
Measurement: association by literature curation

Genes (34):
APOA1 APOA4 APOA5 APOB APOC3 APOE CD36 CEL CES1 CETP CPT1A CPT1B CPT2 DGAT1 DGAT2 LIPA LIPC LIPE LIPF LIPG LPL MGLL MOGAT1 MOGAT2 MOGAT3
MTTP P4HB PLB1 PNLIP PNLIPRP1 PNLIPRP2 PNPLA3 PNPLA4 SLC27A1

Set: TG(18:2(9Z,12Z)/20:5(5Z,8Z,11Z,14Z,17Z)/20:2n6)
Link: http://www.hmdb.ca/metabolites/HMDB52788
